Organism: Homo sapiens
Source: miEAA, miRTarBase mature

microRNAs (31):
- hsa-miR-1296-5p
- hsa-miR-1827
- hsa-miR-190a-3p
- hsa-miR-1910-3p
- hsa-miR-24-3p
- hsa-miR-2467-3p
- hsa-miR-30a-5p
- hsa-miR-3160-3p
- hsa-miR-3612
- hsa-miR-376c-3p
- hsa-miR-377-5p
- hsa-miR-3924
- hsa-miR-423-5p
- hsa-miR-4257
- hsa-miR-4487
- hsa-miR-4695-5p
- hsa-miR-4710
- hsa-miR-4786-3p
- hsa-miR-5011-5p
- hsa-miR-5186
- hsa-miR-558
- hsa-miR-6086
- hsa-miR-650
- hsa-miR-6504-3p
- hsa-miR-6511a-5p
- hsa-miR-656-3p
- hsa-miR-665
- hsa-miR-6807-5p
- hsa-miR-7843-3p
- hsa-miR-7855-5p
- hsa-miR-93-3p

microRNA set: NEDD4L
